Organism: Mus musculus
Source: Alliance of Genome Resources disease annotations
Evidence codes: IEA electronic annotation

Associated genes (1):
- Ntrk2 (neurotrophic tyrosine kinase, receptor, type 2): implicated via orthology, IEA based on NTRK2 (Hsa)

Disease: developmental and epileptic encephalopathy 58
A developmental and epileptic encephalopathy characterized by onset in the first days or months of life of infantile spasms and refractory seizures, global developmental delay, and impaired intellectual development that has material basis in heterozygous mutation in the NTRK2 gene on chromosome 9q21.
Identifier: DOID:0080285
Synonyms: DEE58; early infantile epileptic encephalopathy 58; EIEE58
Parent terms: is a early infantile epileptic encephalopathy; is a autosomal dominant disease; is a developmental and epileptic encephalopathy
